Organism: Homo sapiens
Source: Harmonizome dataset COMPARTMENTS Text-mining Protein Localization Evidence Scores
Set type: cellular component
Association: protein-cellular component associations from automated text-mining of biomedical literature
Measurement: association by text-mining

Genes (98):
ATN1 SLC15A4 PRAM1 CAPN1 ARMC9 SH2D3A MGAM MGP SOD2 ALPG DSE ALPL ALPP PLEKHB1 NIN PRODH LOX GLUL CAT HMGA2 ACP3 AGL TPD52L1 DUSP11 GRHL1
SLC29A2 BBS9 GMPS SLC20A1 GSR HOXC6 CTSC GIN1 GLRA1 USP9X DNAH8 MLEC MAFF ERH XPR1 NCKAP1 NUP85 ALDH18A1 FGD1 EDF1 STK3 RBBP9 APRT PRTN3 PMM2
CPOX SEH1L SMAD4 KDELR1 MYB GBE1 GUSB XPOT STK26 MTR MIER1 MSH6 UROD INF2 TECR SLC25A18 SV2C SPX ZNF346 SP7 SCD GLO1 NOL3 KLK15 SQLE
NOCT MAT1A KLF6 MON1A SLC26A2 PPARGC1B NUP133 CHRFAM7A DHRS2 G6PD ETFA MN1 STX8 TNFRSF11A GSTA3 ASS1 GSTA2 GSTA4 GSTA1 DDX19B LRBA NBPF10 FAM20C

Gene set: arbuscule
Highly branched symbiont haustoria within host root cortex cells, responsible for nutrient exchange. (Gene Ontology, GO_0085041)
